adenylate cyclase activator activity
Rattus norvegicus, Gene Ontology annotations

Binds to and increases the activity of adenylate cyclase.

Identifier: GO:0010856
Parent terms: is a cyclase activator activity; is a adenylate cyclase regulator activity
Aspect: molecular function
Evidence codes: IDA direct assay; IEA electronic annotation; ISO sequence orthology

Genes annotated directly (5):
- Calm2 (calmodulin 2): enables, IEA; ISO
- Calm3 (calmodulin 3): enables, IEA; ISO
- Raf1 (Raf-1 proto-oncogene, serine/threonine kinase): enables, IDA PMID:15385642; ISO
- Gnas (GNAS complex locus): enables, IDA PMID:13680124; ISO
- Calm1 (calmodulin 1): enables, IEA; ISO
